Module: M15.78
Species: Homo sapiens
Database: BloodGen3 blood transcription modules
Module aggregate: A35
Method: co-expression across 16 blood transcriptome conditions

Genes (20):
MKNK1, IL4R, PGGHG, MYBPC3, HAPSTR1, ANPEP, HS.34558, LOC88523, CUEDC1, GPAT3, ROPN1L, GABARAPL1, REM2, LOC441124, ZFAND3, CSF3R, BEST1, CTBS, SEMA4B, CREBRF
